# CDX2 (caudal type homeobox 2) (part 3 of 6)

Organism: Homo sapiens
Source: GTRD 20.06
Method: at least one ChIP-seq meta-cluster of the factor in the promoter, -1000 to +100 bp from the transcription start site

Bound genes, continued:
ENSG00000248652, ENSG00000248692, ENSG00000248708, ENSG00000248715, ENSG00000248764, ENSG00000248766, ENSG00000248778, ENSG00000248795, ENSG00000248796, ENSG00000248807, ENSG00000248817, ENSG00000248830, ENSG00000248840, ENSG00000248861, ENSG00000248884, ENSG00000248903, ENSG00000248925, ENSG00000248926, ENSG00000248987, ENSG00000249069, ENSG00000249081, ENSG00000249085, ENSG00000249096, ENSG00000249112, ENSG00000249141,
ENSG00000249244, ENSG00000249249, ENSG00000249262, ENSG00000249278, ENSG00000249307, ENSG00000249311, ENSG00000249345, ENSG00000249362, ENSG00000249425, ENSG00000249452, ENSG00000249494, ENSG00000249515, ENSG00000249539, ENSG00000249572, ENSG00000249673, ENSG00000249679, ENSG00000249686, ENSG00000249738, ENSG00000249742, ENSG00000249755, ENSG00000249776, ENSG00000249898, ENSG00000250017, ENSG00000250061, ENSG00000250159,
ENSG00000250190, ENSG00000250200, ENSG00000250247, ENSG00000250271, ENSG00000250277, ENSG00000250282, ENSG00000250299, ENSG00000250313, ENSG00000250316, ENSG00000250329, ENSG00000250357, ENSG00000250407, ENSG00000250508, ENSG00000250519, ENSG00000250522, ENSG00000250546, ENSG00000250563, ENSG00000250600, ENSG00000250603, ENSG00000250620, ENSG00000250622, ENSG00000250634, ENSG00000250642, ENSG00000250644, ENSG00000250654,
ENSG00000250658, ENSG00000250767, ENSG00000250770, ENSG00000250839, ENSG00000250847, ENSG00000250863, ENSG00000250886, ENSG00000250890, ENSG00000250910, ENSG00000250929, ENSG00000250933, ENSG00000250938, ENSG00000250980, ENSG00000251011, ENSG00000251074, ENSG00000251112, ENSG00000251131, ENSG00000251151, ENSG00000251161, ENSG00000251204, ENSG00000251249, ENSG00000251298, ENSG00000251301, ENSG00000251304, ENSG00000251396,
ENSG00000251405, ENSG00000251424, ENSG00000251445, ENSG00000251526, ENSG00000251529, ENSG00000251535, ENSG00000251537, ENSG00000251539, ENSG00000251550, ENSG00000251569, ENSG00000251675, ENSG00000251682, ENSG00000251685, ENSG00000251689, ENSG00000251844, ENSG00000252139, ENSG00000252211, ENSG00000253111, ENSG00000253114, ENSG00000253125, ENSG00000253133, ENSG00000253181, ENSG00000253186, ENSG00000253227, ENSG00000253233,
ENSG00000253236, ENSG00000253244, ENSG00000253257, ENSG00000253320, ENSG00000253348, ENSG00000253395, ENSG00000253493, ENSG00000253512, ENSG00000253535, ENSG00000253549, ENSG00000253552, ENSG00000253553, ENSG00000253603, ENSG00000253618, ENSG00000253623, ENSG00000253665, ENSG00000253669, ENSG00000253677, ENSG00000253695, ENSG00000253820, ENSG00000253821, ENSG00000253840, ENSG00000253841, ENSG00000253852, ENSG00000253894,
ENSG00000253917, ENSG00000253919, ENSG00000253981, ENSG00000254080, ENSG00000254119, ENSG00000254182, ENSG00000254186, ENSG00000254197, ENSG00000254199, ENSG00000254265, ENSG00000254271, ENSG00000254275, ENSG00000254286, ENSG00000254367, ENSG00000254442, ENSG00000254479, ENSG00000254502, ENSG00000254512, ENSG00000254553, ENSG00000254554, ENSG00000254564, ENSG00000254594, ENSG00000254607, ENSG00000254635, ENSG00000254678,
ENSG00000254692, ENSG00000254702, ENSG00000254730, ENSG00000254732, ENSG00000254747, ENSG00000254762, ENSG00000254779, ENSG00000254789, ENSG00000254791, ENSG00000254843, ENSG00000254853, ENSG00000254854, ENSG00000254860, ENSG00000254915, ENSG00000254929, ENSG00000254957, ENSG00000255018, ENSG00000255045, ENSG00000255059, ENSG00000255065, ENSG00000255073, ENSG00000255085, ENSG00000255093, ENSG00000255104, ENSG00000255115,
ENSG00000255121, ENSG00000255139, ENSG00000255145, ENSG00000255159, ENSG00000255169, ENSG00000255198, ENSG00000255234, ENSG00000255236, ENSG00000255283, ENSG00000255292, ENSG00000255300, ENSG00000255311, ENSG00000255330, ENSG00000255336, ENSG00000255371, ENSG00000255400, ENSG00000255418, ENSG00000255432, ENSG00000255439, ENSG00000255505, ENSG00000255507, ENSG00000255508, ENSG00000255513, ENSG00000255517, ENSG00000255552,
ENSG00000255568, ENSG00000255585, ENSG00000255595, ENSG00000255606, ENSG00000255641, ENSG00000255663, ENSG00000255725, ENSG00000255763, ENSG00000255786, ENSG00000255790, ENSG00000255819, ENSG00000255823, ENSG00000255872, ENSG00000255909, ENSG00000255951, ENSG00000256028, ENSG00000256045, ENSG00000256056, ENSG00000256100, ENSG00000256206, ENSG00000256221, ENSG00000256282, ENSG00000256283, ENSG00000256372, ENSG00000256377,
ENSG00000256407, ENSG00000256464, ENSG00000256482, ENSG00000256500, ENSG00000256514, ENSG00000256566, ENSG00000256594, ENSG00000256632, ENSG00000256637, ENSG00000256643, ENSG00000256646, ENSG00000256650, ENSG00000256742, ENSG00000256810, ENSG00000256825, ENSG00000256837, ENSG00000256861, ENSG00000256917, ENSG00000256943, ENSG00000256950, ENSG00000256966, ENSG00000256982, ENSG00000257005, ENSG00000257052, ENSG00000257062,
ENSG00000257135, ENSG00000257137, ENSG00000257155, ENSG00000257164, ENSG00000257199, ENSG00000257221, ENSG00000257254, ENSG00000257287, ENSG00000257303, ENSG00000257319, ENSG00000257327, ENSG00000257341, ENSG00000257379, ENSG00000257414, ENSG00000257433, ENSG00000257489, ENSG00000257512, ENSG00000257643, ENSG00000257649, ENSG00000257683, ENSG00000257687, ENSG00000257773, ENSG00000257800, ENSG00000257839, ENSG00000257848,
ENSG00000257878, ENSG00000257897, ENSG00000257912, ENSG00000257921, ENSG00000257951, ENSG00000258017, ENSG00000258038, ENSG00000258072, ENSG00000258077, ENSG00000258082, ENSG00000258101, ENSG00000258107, ENSG00000258186, ENSG00000258224, ENSG00000258285, ENSG00000258290, ENSG00000258325, ENSG00000258404, ENSG00000258446, ENSG00000258474, ENSG00000258487, ENSG00000258506, ENSG00000258507, ENSG00000258529, ENSG00000258539,
ENSG00000258544, ENSG00000258565, ENSG00000258568, ENSG00000258620, ENSG00000258627, ENSG00000258633, ENSG00000258653, ENSG00000258655, ENSG00000258665, ENSG00000258674, ENSG00000258677, ENSG00000258704, ENSG00000258718, ENSG00000258740, ENSG00000258743, ENSG00000258748, ENSG00000258754, ENSG00000258778, ENSG00000258785, ENSG00000258790, ENSG00000258796, ENSG00000258806, ENSG00000258881, ENSG00000258887, ENSG00000258897,
ENSG00000258901, ENSG00000258915, ENSG00000258924, ENSG00000258957, ENSG00000258959, ENSG00000259035, ENSG00000259039, ENSG00000259053, ENSG00000259059, ENSG00000259060, ENSG00000259086, ENSG00000259157, ENSG00000259164, ENSG00000259215, ENSG00000259228, ENSG00000259238, ENSG00000259242, ENSG00000259251, ENSG00000259265, ENSG00000259288, ENSG00000259296, ENSG00000259316, ENSG00000259319, ENSG00000259342, ENSG00000259347,
ENSG00000259348, ENSG00000259349, ENSG00000259353, ENSG00000259354, ENSG00000259374, ENSG00000259380, ENSG00000259424, ENSG00000259434, ENSG00000259461, ENSG00000259466, ENSG00000259467, ENSG00000259498, ENSG00000259522, ENSG00000259546, ENSG00000259564, ENSG00000259579, ENSG00000259608, ENSG00000259619, ENSG00000259641, ENSG00000259687, ENSG00000259700, ENSG00000259702, ENSG00000259720, ENSG00000259738, ENSG00000259753,
ENSG00000259775, ENSG00000259784, ENSG00000259826, ENSG00000259827, ENSG00000259843, ENSG00000259867, ENSG00000259900, ENSG00000259905, ENSG00000259943, ENSG00000260000, ENSG00000260018, ENSG00000260031, ENSG00000260093, ENSG00000260101, ENSG00000260112, ENSG00000260156, ENSG00000260159, ENSG00000260170, ENSG00000260173, ENSG00000260213, ENSG00000260233, ENSG00000260265, ENSG00000260285, ENSG00000260341, ENSG00000260342,
ENSG00000260347, ENSG00000260430, ENSG00000260443, ENSG00000260450, ENSG00000260475, ENSG00000260493, ENSG00000260519, ENSG00000260526, ENSG00000260537, ENSG00000260549, ENSG00000260565, ENSG00000260572, ENSG00000260608, ENSG00000260657, ENSG00000260664, ENSG00000260668, ENSG00000260669, ENSG00000260685, ENSG00000260706, ENSG00000260714, ENSG00000260724, ENSG00000260729, ENSG00000260735, ENSG00000260742, ENSG00000260774,
ENSG00000260778, ENSG00000260806, ENSG00000260815, ENSG00000260927, ENSG00000261002, ENSG00000261067, ENSG00000261071, ENSG00000261130, ENSG00000261190, ENSG00000261220, ENSG00000261226, ENSG00000261232, ENSG00000261239, ENSG00000261265, ENSG00000261268, ENSG00000261410, ENSG00000261420, ENSG00000261423, ENSG00000261431, ENSG00000261437, ENSG00000261459, ENSG00000261471, ENSG00000261514, ENSG00000261548, ENSG00000261553,
ENSG00000261575, ENSG00000261595, ENSG00000261635, ENSG00000261645, ENSG00000261717, ENSG00000261725, ENSG00000261761, ENSG00000261804, ENSG00000261832, ENSG00000261863, ENSG00000261882, ENSG00000261884, ENSG00000261886, ENSG00000262001, ENSG00000262099, ENSG00000262408, ENSG00000262481, ENSG00000262587, ENSG00000262633, ENSG00000262660, ENSG00000262831, ENSG00000262879, ENSG00000263020, ENSG00000263212, ENSG00000263293,
ENSG00000263312, ENSG00000263368, ENSG00000263370, ENSG00000263627, ENSG00000263787, ENSG00000263809, ENSG00000263884, ENSG00000263917, ENSG00000263934, ENSG00000263963, ENSG00000264116, ENSG00000264443, ENSG00000264444, ENSG00000264458, ENSG00000264538, ENSG00000264545, ENSG00000264575, ENSG00000264630, ENSG00000264914, ENSG00000264920, ENSG00000264930, ENSG00000265008, ENSG00000265136, ENSG00000265168, ENSG00000265257,
ENSG00000265261, ENSG00000265293, ENSG00000265342, ENSG00000265401, ENSG00000265415, ENSG00000265743, ENSG00000265798, ENSG00000265853, ENSG00000265888, ENSG00000266013, ENSG00000266149, ENSG00000266202, ENSG00000266289, ENSG00000266304, ENSG00000266549, ENSG00000266575, ENSG00000266774, ENSG00000266904, ENSG00000266906, ENSG00000266960, ENSG00000266969, ENSG00000267002, ENSG00000267097, ENSG00000267162, ENSG00000267179,
ENSG00000267188, ENSG00000267228, ENSG00000267239, ENSG00000267261, ENSG00000267264, ENSG00000267280, ENSG00000267292, ENSG00000267314, ENSG00000267322, ENSG00000267340, ENSG00000267348, ENSG00000267352, ENSG00000267360, ENSG00000267375, ENSG00000267395, ENSG00000267422, ENSG00000267446, ENSG00000267452, ENSG00000267477, ENSG00000267500, ENSG00000267530, ENSG00000267550, ENSG00000267552, ENSG00000267591, ENSG00000267598,
ENSG00000267642, ENSG00000267653, ENSG00000267676, ENSG00000267678, ENSG00000267737, ENSG00000267740, ENSG00000267751, ENSG00000267779, ENSG00000267874, ENSG00000268053, ENSG00000268133, ENSG00000268149, ENSG00000268173, ENSG00000268230, ENSG00000268400, ENSG00000268564, ENSG00000268643, ENSG00000268744, ENSG00000268750, ENSG00000268790, ENSG00000268858, ENSG00000268870, ENSG00000269038, ENSG00000269054, ENSG00000269107,
ENSG00000269145, ENSG00000269388, ENSG00000269473, ENSG00000269476, ENSG00000269514, ENSG00000269533, ENSG00000269590, ENSG00000269721, ENSG00000269737, ENSG00000269755, ENSG00000269859, ENSG00000269921, ENSG00000269961, ENSG00000269966, ENSG00000270024, ENSG00000270067, ENSG00000270084, ENSG00000270099, ENSG00000270136, ENSG00000270149, ENSG00000270177, ENSG00000270252, ENSG00000270269, ENSG00000270299, ENSG00000270316,
ENSG00000270332, ENSG00000270344, ENSG00000270394, ENSG00000270484, ENSG00000270504, ENSG00000270507, ENSG00000270562, ENSG00000270587, ENSG00000270591, ENSG00000270593, ENSG00000270604, ENSG00000270612, ENSG00000270614, ENSG00000270665, ENSG00000270670, ENSG00000270673, ENSG00000270750, ENSG00000270761, ENSG00000270856, ENSG00000270876, ENSG00000270897, ENSG00000270954, ENSG00000270982, ENSG00000270997, ENSG00000271002,
ENSG00000271013, ENSG00000271040, ENSG00000271049, ENSG00000271099, ENSG00000271149, ENSG00000271177, ENSG00000271200, ENSG00000271214, ENSG00000271253, ENSG00000271275, ENSG00000271284, ENSG00000271298, ENSG00000271335, ENSG00000271361, ENSG00000271365, ENSG00000271380, ENSG00000271430, ENSG00000271454, ENSG00000271455, ENSG00000271486, ENSG00000271511, ENSG00000271538, ENSG00000271741, ENSG00000271749, ENSG00000271793,
ENSG00000271849, ENSG00000271853, ENSG00000271855, ENSG00000271980, ENSG00000271991, ENSG00000272057, ENSG00000272081, ENSG00000272086, ENSG00000272104, ENSG00000272146, ENSG00000272162, ENSG00000272192, ENSG00000272195, ENSG00000272205, ENSG00000272273, ENSG00000272277, ENSG00000272367, ENSG00000272410, ENSG00000272459, ENSG00000272523, ENSG00000272524, ENSG00000272525, ENSG00000272546, ENSG00000272556, ENSG00000272562,
ENSG00000272617, ENSG00000272645, ENSG00000272663, ENSG00000272677, ENSG00000272692, ENSG00000272721, ENSG00000272734, ENSG00000272741, ENSG00000272752, ENSG00000272762, ENSG00000272772, ENSG00000272801, ENSG00000272822, ENSG00000272888, ENSG00000272894, ENSG00000272916, ENSG00000272931, ENSG00000272933, ENSG00000272967, ENSG00000273004, ENSG00000273015, ENSG00000273025, ENSG00000273046, ENSG00000273049, ENSG00000273062,
ENSG00000273084, ENSG00000273106, ENSG00000273154, ENSG00000273155, ENSG00000273167, ENSG00000273179, ENSG00000273184, ENSG00000273217, ENSG00000273265, ENSG00000273269, ENSG00000273270, ENSG00000273291, ENSG00000273297, ENSG00000273299, ENSG00000273331, ENSG00000273345, ENSG00000273360, ENSG00000273432, ENSG00000273433, ENSG00000273472, ENSG00000273515, ENSG00000273571, ENSG00000273586, ENSG00000273596, ENSG00000273612,
ENSG00000273654, ENSG00000273674, ENSG00000273712, ENSG00000273763, ENSG00000273860, ENSG00000273876, ENSG00000274055, ENSG00000274259, ENSG00000274430, ENSG00000274605, ENSG00000274606, ENSG00000274760, ENSG00000274769, ENSG00000274800, ENSG00000274855, ENSG00000274874, ENSG00000274922, ENSG00000274934, ENSG00000274985, ENSG00000275001, ENSG00000275138, ENSG00000275198, ENSG00000275201, ENSG00000275294, ENSG00000275312,
ENSG00000275359, ENSG00000275395, ENSG00000275414, ENSG00000275468, ENSG00000275613, ENSG00000275634, ENSG00000275646, ENSG00000275688, ENSG00000275826, ENSG00000275839, ENSG00000275919, ENSG00000275944, ENSG00000275948, ENSG00000275980, ENSG00000276074, ENSG00000276087, ENSG00000276089, ENSG00000276233, ENSG00000276362, ENSG00000276418, ENSG00000276521, ENSG00000276667, ENSG00000276784, ENSG00000276805, ENSG00000276991,
ENSG00000277108, ENSG00000277142, ENSG00000277269, ENSG00000277288, ENSG00000277304, ENSG00000277408, ENSG00000277511, ENSG00000277524, ENSG00000277563, ENSG00000277602, ENSG00000277611, ENSG00000277670, ENSG00000277752, ENSG00000277782, ENSG00000277830, ENSG00000277867, ENSG00000277922, ENSG00000277967, ENSG00000277986, ENSG00000278013, ENSG00000278040, ENSG00000278050, ENSG00000278144, ENSG00000278151, ENSG00000278256,
ENSG00000278332, ENSG00000278388, ENSG00000278592, ENSG00000278616, ENSG00000278643, ENSG00000278773, ENSG00000278865, ENSG00000278877, ENSG00000278898, ENSG00000278905, ENSG00000278939, ENSG00000278952, ENSG00000278954, ENSG00000278958, ENSG00000278963, ENSG00000278966, ENSG00000278971, ENSG00000278986, ENSG00000278987, ENSG00000278992, ENSG00000278999, ENSG00000279022, ENSG00000279029, ENSG00000279034, ENSG00000279039,
ENSG00000279040, ENSG00000279045, ENSG00000279048, ENSG00000279061, ENSG00000279086, ENSG00000279114, ENSG00000279139, ENSG00000279142, ENSG00000279173, ENSG00000279212, ENSG00000279221, ENSG00000279225, ENSG00000279227, ENSG00000279229, ENSG00000279243, ENSG00000279257, ENSG00000279259, ENSG00000279269, ENSG00000279283, ENSG00000279289, ENSG00000279295, ENSG00000279319, ENSG00000279320, ENSG00000279322, ENSG00000279329,
ENSG00000279339, ENSG00000279343, ENSG00000279360, ENSG00000279368, ENSG00000279378, ENSG00000279379, ENSG00000279380, ENSG00000279397, ENSG00000279407, ENSG00000279419, ENSG00000279427, ENSG00000279446, ENSG00000279450, ENSG00000279483, ENSG00000279485, ENSG00000279491, ENSG00000279499, ENSG00000279500, ENSG00000279502, ENSG00000279507, ENSG00000279531, ENSG00000279539, ENSG00000279550, ENSG00000279576, ENSG00000279579,
ENSG00000279584, ENSG00000279589, ENSG00000279591, ENSG00000279600, ENSG00000279605, ENSG00000279670, ENSG00000279671, ENSG00000279673, ENSG00000279676, ENSG00000279691, ENSG00000279699, ENSG00000279701, ENSG00000279711, ENSG00000279742, ENSG00000279798, ENSG00000279799, ENSG00000279835, ENSG00000279838, ENSG00000279853, ENSG00000279859, ENSG00000279862, ENSG00000279865, ENSG00000279869, ENSG00000279876, ENSG00000279879,
ENSG00000279901, ENSG00000279904, ENSG00000279925, ENSG00000279962, ENSG00000279982, ENSG00000280009, ENSG00000280032, ENSG00000280040, ENSG00000280042, ENSG00000280046, ENSG00000280057, ENSG00000280059, ENSG00000280079, ENSG00000280129, ENSG00000280138, ENSG00000280144, ENSG00000280161, ENSG00000280168, ENSG00000280185, ENSG00000280187, ENSG00000280189, ENSG00000280212, ENSG00000280243, ENSG00000280248, ENSG00000280261,
ENSG00000280262, ENSG00000280265, ENSG00000280277, ENSG00000280291, ENSG00000280300, ENSG00000280317, ENSG00000280320, ENSG00000280326, ENSG00000280331, ENSG00000280351, ENSG00000280353, ENSG00000280362, ENSG00000280364, ENSG00000280367, ENSG00000280385, ENSG00000280393, ENSG00000280407, ENSG00000280408, ENSG00000280412, ENSG00000280426, ENSG00000280440, ENSG00000280530, ENSG00000280537, ENSG00000280544, ENSG00000280571,
ENSG00000280607, ENSG00000280671, ENSG00000280734, ENSG00000280744, ENSG00000280959, ENSG00000280987, ENSG00000280991, ENSG00000281010, ENSG00000281205, ENSG00000281248, ENSG00000281295, ENSG00000281311, ENSG00000281369, ENSG00000281446, ENSG00000281501, ENSG00000281608, ENSG00000281641, ENSG00000281760, ENSG00000281772, ENSG00000281855, ENSG00000282199, ENSG00000282278, ENSG00000282527, ENSG00000282682, ENSG00000282774,
ENSG00000282827, ENSG00000282836, ENSG00000282865, ENSG00000282870, ENSG00000282988, ENSG00000282993, ENSG00000282995, ENSG00000282996, ENSG00000283132, ENSG00000283133, ENSG00000283142, ENSG00000283189, ENSG00000283201, ENSG00000283208, ENSG00000283263, ENSG00000283273, ENSG00000283299, ENSG00000283321, ENSG00000283382, ENSG00000283408, ENSG00000283483, ENSG00000283485, ENSG00000283515, ENSG00000283549, ENSG00000283554,
ENSG00000283563, ENSG00000283618, ENSG00000283627, ENSG00000283635, ENSG00000283659, ENSG00000283679, ENTPD1-AS1, ENTPD3-AS1, ENTPD5, ENTPD6, ENTPD7, ENTR1, ENTREP1, ENY2, EOGT, EOLA1, EOLA1-DT, EOLA2, EOLA2-DT, EP300, EP400, EP400P1, EPAS1, EPB41L2, EPB41L3,
EPB41L4A, EPB41L4B, EPB41L5, EPC1, EPC1-AS1, EPC2, EPCAM, EPCIP-AS1, EPDR1, EPHA1, EPHA4, EPHA6, EPHB1, EPHB3, EPHB6, EPHX1, EPIC1, EPM2A, EPM2A-DT, EPM2AIP1, EPN1, EPN2, EPN3, EPO, EPOR,
EPRS1, EPS15-AS1, EPS8, EPS8L1, EPS8L2, EPS8L3, EPSTI1, ERAL1, ERAP1, ERAP2, ERBB2, ERBB3, ERBB4, ERBIN, ERC1, ERC2, ERCC1, ERCC2, ERCC3, ERCC4, ERCC5, ERCC6L2, ERCC6L2-AS1, ERCC8, ERF,
ERG, ERG28, ERGIC1, ERGIC2, ERGIC3, ERH, ERI1, ERI2, ERI3, ERI3-IT1, ERICH1, ERICH6, ERICH6-AS1, ERLEC1, ERLIN1, ERLIN2, ERLN, ERMARD, ERMN, ERMP1, ERN1, ERO1A, ERO1B, ERP27, ERP29,
ERP44, ERV3-1, ERVK3-1, ESCO1, ESCO2, ESD, ESF1, ESPL1, ESPN, ESRP1, ESRP2, ESRRA, ESRRG, ESS2, ESYT1, ESYT2, ESYT3, ETF1, ETFA, ETFBKMT, ETFDH, ETFRF1, ETHE1, ETNK1, ETNK1-DT,
ETS2, ETV1, ETV3, ETV4, ETV5, ETV6, EVA1A, EVA1A-AS, EVA1C, EVI2B, EVI5, EVI5L, EVL, EVPLL, EWSR1, EXD1, EXD2, EXD3, EXO1, EXO5, EXOC1, EXOC2, EXOC3, EXOC3L4, EXOC4,
EXOC5, EXOC6B, EXOC7, EXOSC1, EXOSC2, EXOSC3, EXOSC4, EXOSC5, EXOSC6, EXOSC7, EXOSC8, EXOSC9, EXPH5, EXT1, EXTL2, EXTL3, EYA3, EYA4, EYS, EZH1, EZH2, EZR-AS1, F10, F2, F3,
F5, F7, FA2H, FAABTP, FAAH2, FAAP100, FAAP20, FAAP24, FABP1, FABP12P1, FABP2, FABP3, FABP5, FABP5P3, FADS1, FADS2, FADS3, FAF1, FAF2, FAH, FAHD1, FAHD2A, FAIM, FALEC, FAM107B,
FAM110B, FAM111A, FAM111A-DT, FAM111B, FAM114A1, FAM114A2, FAM117A, FAM117B, FAM120A, FAM120AOS, FAM131A, FAM131B-AS2, FAM133B, FAM133FP, FAM135A, FAM13A, FAM149A, FAM149B1, FAM161A, FAM161B, FAM162A, FAM168A, FAM168B, FAM169A, FAM174A,
FAM174A-DT, FAM174C, FAM177B, FAM184A, FAM185A, FAM186A, FAM187A, FAM193A, FAM193B, FAM199X, FAM216A, FAM217B, FAM219A, FAM219B, FAM21EP, FAM220A, FAM221B, FAM222A, FAM222B, FAM227A, FAM227B, FAM228B, FAM229A, FAM229B, FAM237B,
FAM238A, FAM241A, FAM24B, FAM32A, FAM3B, FAM3C, FAM3D, FAM43A, FAM47E, FAM47E-STBD1, FAM50A, FAM50B, FAM53A, FAM53B, FAM66B, FAM76A, FAM76B, FAM81A, FAM81B, FAM86B3P, FAM86C1P, FAM86EP, FAM89B, FAM90A1, FAM91A1,
FAM95C, FAN1, FANCA, FANCD2, FANCD2OS, FANCE, FANCG, FANCI, FANCM, FANK1, FAP, FAR1, FAR2P1, FAR2P4, FARP1, FARSA, FASN, FASTK, FASTKD1, FASTKD2, FASTKD3, FASTKD4, FASTKD5, FAT1, FAT3,
FAT4, FAU, FBF1, FBH1, FBLIM1, FBLL1, FBN1, FBN2, FBN3, FBP1, FBRS, FBXL12, FBXL13, FBXL14, FBXL16, FBXL17, FBXL18, FBXL19, FBXL19-AS1, FBXL20, FBXL3, FBXL5, FBXL6, FBXL8, FBXL9P,
FBXO11, FBXO15, FBXO16, FBXO2, FBXO21, FBXO22, FBXO24, FBXO25, FBXO27, FBXO28, FBXO3, FBXO31, FBXO32, FBXO33, FBXO34, FBXO34-AS1, FBXO36, FBXO38, FBXO4, FBXO42, FBXO44, FBXO45, FBXO46, FBXO47, FBXO48,
FBXO5, FBXO7, FBXO8, FBXO9, FBXW11, FBXW11P1, FBXW2, FBXW5, FBXW7, FBXW7-AS1, FBXW8, FBXW9, FCAMR, FCF1, FCGR2A, FCGRT, FCHO2, FCHSD2, FCN2, FCRL2, FCRL4, FCRLB, FCSK, FDCSP, FDFT1,
FDPS, FDX2, FDXACB1, FDXR, FEM1A, FEM1B, FEN1, FER, FER1L4, FER1L6-AS1, FERMT1, FERMT2, FERMT3, FERRY3, FEZ2, FEZF1, FEZF1-AS1, FGD3, FGD4, FGD5-AS1, FGD6, FGF1, FGF12, FGF13, FGF14,
FGF23, FGF9, FGFBP1, FGFBP3, FGFR1OP2, FGFR2, FGFR3, FGFR4, FGGY, FGL2, FH, FHAD1, FHIP1B, FHIP2A, FHIP2B, FHIT, FHL1, FHL1P1, FHL2, FHOD1, FIBP, FICD, FIG4, FIGNL1, FIP1L1,
FIRRE, FIRRM, FIS1, FITM2, FIZ1, FKBP10, FKBP11, FKBP14, FKBP15, FKBP2, FKBP3, FKBP5, FKBP8, FKTN, FKTN-AS1, FLACC1, FLAD1, FLG-AS1, FLJ13224, FLJ38576, FLJ42393, FLNB, FLNC, FLNC-AS1, FLOT1,
FLOT2, FLRT3, FLVCR1, FLVCR2, FLVCR2-AS1, FLYWCH1, FLYWCH1P1, FLYWCH2, FMC1, FMC1-LUC7L2, FMN1, FMNL2, FMO1, FMO4, FMO5, FMO9P, FMR1, FMR1-AS1, FMR1NB, FN1, FN3K, FNBP4, FNDC3A, FNDC3B, FNIP1,
FNIP2, FNTB, FO704657.1, FOCAD, FOCAD-AS1, FOLH1, FOS, FOSB, FOSL1, FOSL2, FOXA1, FOXA2, FOXA3, FOXJ2, FOXJ3, FOXK1, FOXK2, FOXM1, FOXN2, FOXN3, FOXN3-AS1, FOXO1, FOXO1B, FOXO3, FOXP1,
FOXP2, FOXQ1, FOXRED1, FPGS, FPR1, FRA10AC1, FRAT1, FRAT2, FREM1, FREM3, FRG1, FRG1-DT, FRG1BP, FRG1CP, FRG1HP, FRG2C, FRMD1, FRMD4A, FRMD4B, FRMD5, FRMD6, FRMD6-AS1, FRMPD2, FRS2, FRYL,
FRZB, FSAF1, FSIP1, FSIP2, FSTL3, FSTL4, FTCDNL1, FTH1, FTH1P2, FTL, FTLP10, FTO, FTSJ1, FTSJ3, FTX, FUBP1, FUBP3, FUCA2, FUOM, FURIN, FUS, FUT2, FUT3, FUT5, FUT6,
FUT8, FUZ, FXN, FXR1, FXR2, FXYD3, FXYD6-AS1, FYN, FYRD1, FYTTD1, FZD1, FZD10, FZD10-AS1, FZD4, FZD4-DT, FZD5, FZD6, FZD7, FZR1, G0S2, G2E3, G3BP1, G3BP2, G6PC1, G6PC3,
GAB1, GAB2, GABARAP, GABARAPL1, GABPA, GABPB2, GABRA2, GABRA4, GABRA6, GABRB3, GABRG2, GAD1, GADD45A, GADD45B, GADD45GIP1, GAL3ST1, GAL3ST4, GALE, GALK1, GALK2, GALM, GALNS, GALNT1, GALNT10, GALNT11,
GALNT12, GALNT13, GALNT14, GALNT3, GALNT4, GALNT5, GALNT7, GALNT7-DT, GALNT8, GALNT9, GALNTL5, GALT, GAN, GANC, GAPT, GAPVD1, GAR1, GAR1-DT, GAREM2, GARIN5A, GARNL3, GARRE1, GARS1, GART, GAS2,
GAS2L3, GAS7, GASK1B, GASK1B-AS1, GATA4, GATA6, GATA6-AS1, GATAD2A, GATAD2B, GATB, GATC, GATM, GAU1, GBA1, GBA1LP, GBA2, GBE1, GBF1, GBP2, GBP3, GBX2, GC, GCA, GCAT, GCC1,
GCC2, GCC2-AS1, GCDH, GCFC2, GCGR, GCH1, GCHFR, GCKR, GCLC, GCN1, GCNT1, GCNT2, GCNT3, GCSH, GDA, GDAP1, GDAP2, GDE1, GDF15, GDF5, GDF9, GDI2, GDPD1, GDPD5, GDPGP1,
GEM, GEMIN2, GEMIN4, GEMIN5, GEMIN6, GEMIN7, GEMIN8, GEN1, GET1, GET3, GET4, GFER, GFI1, GFI1B, GFM1, GFM2, GFPT1, GFPT2, GGA1, GGA2, GGA3, GGACT, GGCT, GGCX, GGH,
GGNBP2, GGPS1, GHDC, GHITM, GID4, GID8, GIGYF2, GIHCG, GIN1, GINM1, GINS1, GINS3, GIPC2, GIPR, GIRGL, GIT1, GIT2, GJA3, GJB1, GJB2, GJB3, GK, GK2, GK3, GK5,
GLB1, GLB1L, GLCCI1, GLCE, GLG1, GLI1, GLI3, GLI4, GLIPR1L1, GLIPR2, GLIS3, GLIS3-AS1, GLMN, GLO1, GLOD4, GLRA2, GLRB, GLRX, GLRX5, GLS, GLS2, GLT8D1, GLT8D2, GLTP, GLTPD2,
GLUD1, GLUD1P3, GLUL, GLYAT, GLYATL1, GLYATL3, GLYCTK, GLYR1, GMCL1, GMDS, GMDS-DT, GMEB2, GMFB, GMIP, GMNN, GMPPA, GMPPB, GMPR, GMPR2, GNA11, GNA12, GNA13, GNA14, GNA14-AS1, GNAI1,
GNAI2, GNAI3, GNAL, GNAQ, GNAS, GNAT1, GNAT3, GNB1, GNB1-DT, GNB1L, GNB2, GNB4, GNE, GNG11, GNG12-AS1, GNG3, GNGT1, GNL1, GNL3, GNMT, GNPAT, GNPDA1, GNPTG, GNS, GOLGA1,
GOLGA2P5, GOLGA3, GOLGA4, GOLGA4-AS1, GOLGA5, GOLGA7, GOLGA7B, GOLGA8A, GOLGA8B, GOLGB1, GOLIM4, GOLM1, GOLM2, GOLPH3, GOLPH3L, GOLT1A, GOLT1B, GON4L, GON7, GOPC, GORAB, GORAB-AS1, GORASP1, GORASP2, GOSR1,
GOSR2, GOT1, GOT1-DT, GOT2, GOT2P1, GOT2P3, GP5, GP6, GPA33, GPAA1, GPALPP1, GPAM, GPANK1, GPAT3, GPAT4, GPATCH2, GPATCH3, GPATCH4, GPATCH8, GPBP1, GPBP1L1, GPC5-AS1, GPC6, GPCPD1, GPD1,
GPD1L, GPD2, GPER1, GPHN, GPHRA, GPHRB, GPI, GPM6A, GPM6A-AS1, GPN1, GPN2, GPN3, GPNMB, GPR108, GPR137, GPR137C, GPR141, GPR146, GPR158, GPR15LG, GPR160, GPR180, GPR19, GPR199P, GPR3,
GPR35, GPR39, GPR4, GPR78, GPR89P, GPRASP3, GPRC5A, GPRC5C, GPRC5D-AS1, GPRIN3, GPSM2, GPT, GPT2, GPX1, GPX2, GPX4, GRAMD1B, GRAMD1C, GRAMD2A, GRAMD2B, GRAMD4P8, GRB14, GRB2, GRB7, GREB1,
GREB1L, GREB1L-DT, GRHL2, GRHL2-DT, GRHL3, GRHPR, GRIA2, GRID1-AS1, GRID1-AS2, GRIK2, GRIK4, GRIP1, GRIPAP1, GRK4, GRK5, GRK6, GRM4, GRM7, GRM8, GRN, GRPEL1, GRPEL2, GRPR, GRSF1, GRWD1,
GSAP, GSDMD, GSDME, GSE1, GSK3A, GSK3B, GSK3B-DT, GSKIP, GSPT1, GSR, GSTA4, GSTCD, GSTK1, GSTM3, GSTM4, GSTO1, GSTO2, GSTP1, GSTZ1, GSX2, GTF2A1, GTF2A1-AS1, GTF2A1L, GTF2B, GTF2E2
